Organism: Rattus norvegicus
Source: Gene Ontology annotations
Aspect: molecular function
Evidence codes: IDA direct assay; IEA electronic annotation; ISO sequence orthology

Genes annotated directly (3):
- Fgr (FGR proto-oncogene, Src family tyrosine kinase): enables, ISO
- Flna (filamin A): enables, IEA; ISO
- Lgals3 (galectin 3): enables, IDA PMID:8347574

GO term: Fc-gamma receptor I complex binding
Binding to one or more specific sites on the Fc-gamma receptor I complex. The complex functions primarily as an activating receptor for IgG.
Identifier: GO:0034988
Parent terms: is a immunoglobulin receptor binding; is a protein-containing complex binding
